Transcription factor: SP4 (Sp4 transcription factor)
Species: Homo sapiens
Database: ChEA3 tissue library, upper GI
Content: genes co-expressed with the factor in samples of this tissue

Co-expressed genes (300):
CYP7A1, MTCYBP19, MTND5P29, RP11-473O4.1, CFC1, GHRL, UBBP5, HSFX2, RFPL3S, ELOA3BP, SV2B, ADCY2, RPL21P126, PDLIM4, ZNF852, AP000797.2, SCX, DIXDC1, INSM1, TBC1D3P2, NKX2-2, PRKCG, POLR3K, AC073657.1, VTN,
RP11-240E2.2, GAL3ST3, RP11-248J23.5, RPS12P28, RP3-384D21.2, RP11-844G16.1, RP11-355O1.7, SLX9, TRAF5, GAPDHP72, SUGT1P2, PNMA6A, RP11-5P22.1, CKS1BP7, NEUROD1, YWHAEP7, RPL6P29, MARCHF9, RP11-231N9.1, RP11-226L15.1, HEPACAM2, DMRTC2, RIT2, KIRREL2, RPL12P26,
SNX25, RP11-438J1.1, SMCO3, PHF21B, ZNF711, AC005014.5, RPL26P30, RLIMP1, CFL1P5, THAP1, TCAF1, PDE10A, RYBP, PROX1, SGCZ, GRIA2, JMJD1C, PSD, NGLY1, RP4-740C4.5, ZFX, CTD-2224J9.4, GOLGA6L4, CPN1, ZP3,
FFAR3, ARID1B, IZUMO2, HNRNPA1P41, RPL29P3, CYP21A2, LMNTD1, CPT1C, AIMP1P1, VEGFB, PDZRN4, HELZ, CTD-2090I13.3, TTR, BTBD17, MLYCD, THAP5, MSI2, TLX3, TMCC3, SERTAD4BP, FBXO38, IGFBPL1, C19orf38, TTC1,
CXXC1P1, GABRB3, ACSL1, TSNAX-DISC1, AP000568.2, RPL35AP3, ONECUT1, HTR1DP1, FGF20, DBT, TLNRD1, SKIDA1, RP11-715J22.1, SLC7A9, FBXO44, CTNNBL1, NPIPA8, ZNF800, CUL2, TMEM229A, RP11-667F9.1, MICOS13, TIMM8AP1, AC108059.1, HEYL,
NPFFR2, QPCT, CLIC6, RP11-407P2.1, DND1P1, RP11-211A18.1, LRMDA, RPS15AP5, UCN3, PKIA, RP11-603J24.7, TMIGD1, AL365181.1, CCL19, JTBP1, RP11-234N17.1, SIRPA, RPL12P25, RP11-330L19.2, RP11-366M4.15, TRIM22, RP11-555K12.2, RP11-560I19.2, RPL23AP89, RPSAP46,
ZNF551, SHLD1, AC244489.1, CLUHP4, HELT, RP11-161H23.10, HINT1P1, RP11-747H12.5, SLC35F3, ISL1, NPFF, WDR48, EEF1B2P2, BP-2168N6.3, PPP1R8P1, IGHV3-73, ZNF43, UBE2CP1, ZSCAN25, MACROD2, CALY, CTA-242H14.1, AC019129.1, ZMAT5, CHD9,
RAB21, DIRC1, ST13P10, RP11-476B13.2, RPS2P39, ARX, RPL21P66, UBXN4, C14orf132, TSEN15P1, LRPAP1, PACRG, TEX11, OSR2, RPS15AP6, BMS1P13, NICOL1, RPS20P5, KCNMB4, CCDC9B, CCDC22, RP1-40G4P.1, BRF2, IMPG2, C1orf198,
MAGEE2, MMRN1, BMERB1, NMUR2, SLC38A8, ACVR2B, RP11-7F17.1, RPL32P33, HDAC9, DHX16, DCAF8L2, RP11-170N16.1, CTD-2014B16.2, AP1S2, BRDT, C12orf42, TLL2, DEPP1, TPST1, IL12A, CNNM1, CNN2P9, MRM2, MED7, AC093107.7,
ZNF155, JPH4, SPRY2, CASKIN1, COX6C, ASXL3, PCSK2, SCOC, SLC12A1, EEF1A1P24, ENTPD1, GPR19, RP11-674I16.2, ZNF98, CALM1P1, HMGB1P31, TEX10, MYO18A, SH2D3C, TMEM263, FER1L5, JHY, ZNF282, TBC1D9, THAP6,
HPCA, ARHGEF39, DLX2, KRT8P15, RANBP17, FREM2, TMEM178B, RP11-611L7.2, VWA5B2, GRIA1, SIGLEC15, LECT2, CEP68, TMEM177, KMT5C, CAND1, PIGBOS1, OR1J1, KIAA0408, RP4-604A21.1, MYO9A, RPL7L1P10, DPYSL2, AC006548.19, MCF2,
TRA2A, VPS37D, RP11-492D6.3, RPL30P2, ARHGAP42P5, MATR3, SLIT1, HMGN2P17, DSCAML1, MAGI2, ADGRV1, SSX2, SESN3, CPE, TMBIM4, ANKRD34B, YPEL5, MADCAM1, CTD-2331H12.8, RP11-483K5.2, RP11-568J23.1, IQSEC2, MKRN5P, CCDC154, KCNK2
